HIVEP1
Homo sapiens, Harmonizome dataset Pathway Commons Protein-Protein Interactions

human immunodeficiency virus type I enhancer binding protein 1. This gene encodes a transcription factor belonging to the ZAS family, members of which are large proteins that contain a ZAS domain - a modular protein structure consisting of a pair of C2H2 zinc fingers with an acidic-rich region and a serine/threonine-rich sequence. These proteins bind specifically to the DNA sequence motif, GGGACTTTCC, found in the enhancer elements of several viral promoters, including human immunodeficiency virus (HIV), and to related sequences found in the enhancer elements of a number of cellular promoters. This protein binds to this sequence motif, suggesting a role in the transcriptional regulation of both viral and cellular genes. [provided by RefSeq, Oct 2011] (NCBI Entrez Gene Database, 3096)

Link: http://www.ncbi.nlm.nih.gov/gene/3096
Set type: interacting protein
Association: protein-protein associations from low-throughput or high-throughput protein-protein interaction data
Measurement: association by data aggregation

Genes (78):
- APTX (aprataxin)
- KRT79 (keratin 79)
- SERPINB4 (serpin family B member 4)
- PPM1G (protein phosphatase, Mg2+/Mn2+ dependent 1G)
- HPD (4-hydroxyphenylpyruvate dioxygenase)
- MAPK8 (mitogen-activated protein kinase 8)
- USP37 (ubiquitin specific peptidase 37)
- NHLH1 (nescient helix-loop-helix 1)
- SERTAD1 (SERTA domain containing 1)
- CDC34 (cell division cycle 34, ubiquitin conjugating enzyme)
- CDC25A (cell division cycle 25A)
- ARIH1 (ariadne RBR E3 ubiquitin protein ligase 1)
- UTP4 (UTP4 small subunit processome component)
- GPS1 (G protein pathway suppressor 1)
- GSDMB (gasdermin B)
- GPRASP2 (G protein-coupled receptor associated sorting protein 2)
- MAPK14 (mitogen-activated protein kinase 14)
- COPS4 (COP9 signalosome subunit 4)
- UBC (ubiquitin C)
- SKP1 (S-phase kinase associated protein 1)
- APC (APC regulator of Wnt signaling pathway)
- BHLHE40 (basic helix-loop-helix family member e40)
- KEAP1 (kelch like ECH associated protein 1)
- SOCS3 (suppressor of cytokine signaling 3)
- DNAJA1 (DnaJ heat shock protein family (Hsp40) member A1)
- ATXN1L (ataxin 1 like)
- PRKAR1A (protein kinase cAMP-dependent type I regulatory subunit alpha)
- NUCB1 (nucleobindin 1)
- CUL1 (cullin 1)
- BORA (BORA aurora kinase A activator)
- TUBGCP3 (tubulin gamma complex component 3)
- ZRANB1 (zinc finger RANBP2-type containing 1)
- TFAP4 (transcription factor AP-4)
- USP47 (ubiquitin specific peptidase 47)
- STAT3 (signal transducer and activator of transcription 3)
- SUN2 (Sad1 and UNC84 domain containing 2)
- SNX4 (sorting nexin 4)
- CEP152 (centrosomal protein 152)
- GRB2 (growth factor receptor bound protein 2)
- CDC25B (cell division cycle 25B)
- PDCD4 (programmed cell death 4)
- NRDC (nardilysin convertase)
- TMEM176A (transmembrane protein 176A)
- EMG1 (EMG1 N1-specific pseudouridine methyltransferase)
- GAA (alpha glucosidase)
- SOX10 (SRY-box transcription factor 10)
- BRCA1 (BRCA1 DNA repair associated)
- CLPX (caseinolytic mitochondrial matrix peptidase chaperone subunit X)
- RAB1A (RAB1A, member RAS oncogene family)
- CHEK1 (checkpoint kinase 1)
- GTPBP1 (GTP binding protein 1)
- MAGED1 (MAGE family member D1)
- PRKACA (protein kinase cAMP-activated catalytic subunit alpha)
- MTMR3 (myotubularin related protein 3)
- NUDC (nuclear distribution C, dynein complex regulator)
- TUBGCP2 (tubulin gamma complex component 2)
- SDCBP (syndecan binding protein)
- ALDOB (aldolase, fructose-bisphosphate B)
- BTRC (beta-transducin repeat containing E3 ubiquitin protein ligase)
- IRF5 (interferon regulatory factor 5)
- FBXW11 (F-box and WD repeat domain containing 11)
- SMAD3 (SMAD family member 3)
- RIDA (reactive intermediate imine deaminase A)
- ATXN1 (ataxin 1)
- HSPA1B (heat shock protein family A (Hsp70) member 1B)
- VCL (vinculin)
- NINJ1 (ninjurin 1)
- APH1A (aph-1A gamma-secretase subunit)
- GTPBP2 (GTP binding protein 2)
- MAVS (mitochondrial antiviral signaling protein)
- ASGR1 (asialoglycoprotein receptor 1)
- HIVEP2 (HIVEP zinc finger 2)
- BNIP3 (BCL2 interacting protein 3)
- RGS3 (regulator of G protein signaling 3)
- OGT (O-linked N-acetylglucosamine (GlcNAc) transferase)
- MYO10 (myosin X)
- IMMT (inner membrane mitochondrial protein)
- CACNA1A (calcium voltage-gated channel subunit alpha1 A)
